# Autoimmunity

Organism: Homo sapiens
Source: Human Phenotype Ontology gene annotations

The occurrence of an immune reaction against the organism's own cells or tissues.

Genes with this phenotype in their diseases (128):
- ABCB11 (ATP binding cassette subfamily B member 11): Intrahepatic cholestasis of pregnancy (ORPHA:69665)
- ABCB4 (ATP binding cassette subfamily B member 4): Intrahepatic cholestasis of pregnancy (ORPHA:69665)
- ACP5 (acid phosphatase 5, tartrate resistant): Spondyloenchondrodysplasia with immune dysregulation (OMIM:607944); Spondyloenchondrodysplasia (ORPHA:1855, frequent)
- ADA (adenosine deaminase): T-B-NK- severe combined immunodeficiency due to adenosine deaminase deficiency (ORPHA:277, frequent); Omenn syndrome (ORPHA:39041, occasional)
- ADAR (adenosine deaminase RNA specific): Aicardi-Goutières syndrome (ORPHA:51, frequent)
- AIRE (autoimmune regulator): Autoimmune polyendocrinopathy type 1 (ORPHA:3453, very frequent)
- AKT2 (AKT serine/threonine kinase 2): Hypoinsulinemic hypoglycemia and body hemihypertrophy (ORPHA:293964)
- ANKRD55 (ankyrin repeat domain 55): Oligoarticular juvenile idiopathic arthritis (ORPHA:85410, frequent)
- ARVCF (ARVCF delta catenin family member): 22q11.2 deletion syndrome (ORPHA:567, occasional)
- ATP8B1 (ATPase phospholipid transporting 8B1): Intrahepatic cholestasis of pregnancy (ORPHA:69665)
- BTK (Bruton tyrosine kinase): X-linked agammaglobulinemia (ORPHA:47, occasional)
- C1GALT1C1 (C1GALT1 specific chaperone 1): Tn polyagglutination syndrome (OMIM:300622)
- C1QA (complement C1q A chain): C1Q deficiency (OMIM:613652)
- C1R (complement C1r): Ehlers-Danlos syndrome, periodontal type 1 (OMIM:130080)
- CASP10 (caspase 10): Autoimmune lymphoproliferative syndrome (ORPHA:3261, very frequent)
- CAV1 (caveolin 1): Limited cutaneous systemic sclerosis (ORPHA:220402, very frequent); Diffuse cutaneous systemic sclerosis (ORPHA:220393, very frequent)
- CCN2 (cellular communication network factor 2): Limited cutaneous systemic sclerosis (ORPHA:220402, very frequent); Diffuse cutaneous systemic sclerosis (ORPHA:220393, very frequent)
- CCR6 (C-C motif chemokine receptor 6): Limited cutaneous systemic sclerosis (ORPHA:220402, very frequent); Diffuse cutaneous systemic sclerosis (ORPHA:220393, very frequent)
- CD19 (CD19 molecule): immunodeficiency, common variable, 2 (OMIM:240500)
- CD247 (CD247 molecule): Oligoarticular juvenile idiopathic arthritis (ORPHA:85410, frequent)
- CHD7 (chromodomain helicase DNA binding protein 7): Omenn syndrome (ORPHA:39041, occasional)
- CIITA (class II major histocompatibility complex transactivator): Immunodeficiency by defective expression of MHC class II (ORPHA:572, occasional)
- COMT (catechol-O-methyltransferase): 22q11.2 deletion syndrome (ORPHA:567, occasional)
- CORIN (corin, serine peptidase): Preeclampsia (ORPHA:275555, very rare)
- CR2 (complement C3d receptor 2): immunodeficiency, common variable, 2 (OMIM:240500)
- CTLA4 (cytotoxic T-lymphocyte associated protein 4): Granulomatosis with polyangiitis (ORPHA:900, very frequent)
- DCLRE1C (DNA cross-link repair 1C): T-B-NK+ severe combined immunodeficiency due to DCLRE1C deficiency (ORPHA:275, occasional); Omenn syndrome (ORPHA:39041, occasional)
- DNASE1L3 (deoxyribonuclease 1L3): Hypocomplementemic urticarial vasculitis (ORPHA:36412, frequent)
- DOCK8 (dedicator of cytokinesis 8): combined immunodeficiency due to DOCK8 deficiency (OMIM:243700, 17/136)
- FAS (Fas cell surface death receptor): Autoimmune lymphoproliferative syndrome (ORPHA:3261, very frequent)
- FASLG (Fas ligand): Autoimmune lymphoproliferative syndrome (ORPHA:3261, very frequent)
- FLT1 (fms related receptor tyrosine kinase 1): Preeclampsia (ORPHA:275555, very rare)
- FOXN1 (forkhead box N1): T-cell immunodeficiency with thymic aplasia (ORPHA:83471, frequent)
- FOXP3 (forkhead box P3): Immune dysregulation-polyendocrinopathy-enteropathy-X-linked syndrome (ORPHA:37042, very frequent)
- GP1BB (glycoprotein Ib platelet subunit beta): 22q11.2 deletion syndrome (ORPHA:567, occasional)
- GPR35 (G protein-coupled receptor 35): Primary sclerosing cholangitis (ORPHA:171, very frequent)
- HAVCR2 (hepatitis A virus cellular receptor 2): subcutaneous panniculitis-like T-cell lymphoma (OMIM:618398, very rare)
- HIRA (histone cell cycle regulator): 22q11.2 deletion syndrome (ORPHA:567, occasional)
- HLA-DPA1 (major histocompatibility complex, class II, DP alpha 1): Granulomatosis with polyangiitis (ORPHA:900, very frequent)
- HLA-DPB1 (major histocompatibility complex, class II, DP beta 1): Granulomatosis with polyangiitis (ORPHA:900, very frequent)
- HLA-DQB1 (major histocompatibility complex, class II, DQ beta 1): Bullous pemphigoid (ORPHA:703, very frequent)
- HLA-DRB1 (major histocompatibility complex, class II, DR beta 1): Systemic-onset juvenile idiopathic arthritis (ORPHA:85414, very frequent); Bullous pemphigoid (ORPHA:703, very frequent); Limited cutaneous systemic sclerosis (ORPHA:220402, very frequent); 1 more
- HNF1A (HNF1 homeobox A): type 1 diabetes mellitus 1 (OMIM:222100)
- HR (HR lysine demethylase and nuclear receptor corepressor): Alopecia universalis (ORPHA:701, occasional)
- ICOS (inducible T cell costimulator): immunodeficiency, common variable, 2 (OMIM:240500)
- IFIH1 (interferon induced with helicase C domain 1): Aicardi-Goutières syndrome (ORPHA:51, frequent)
- IGHG2 (immunoglobulin heavy constant gamma 2 (G2m marker)): Recurrent infections associated with rare immunoglobulin isotypes deficiency (ORPHA:183675, frequent)
- IGKC (immunoglobulin kappa constant): Recurrent infections associated with rare immunoglobulin isotypes deficiency (ORPHA:183675, frequent)
- IKBKG (inhibitor of nuclear factor kappa B kinase regulatory subunit gamma): Hypohidrotic ectodermal dysplasia with immunodeficiency (ORPHA:98813, occasional)
- IL12A (interleukin 12A): Primary biliary cholangitis (ORPHA:186, frequent)
- IL12RB1 (interleukin 12 receptor subunit beta 1): Primary biliary cholangitis (ORPHA:186, frequent)
- IL2RA (interleukin 2 receptor subunit alpha): Oligoarticular juvenile idiopathic arthritis (ORPHA:85410, frequent)
- IL2RB (interleukin 2 receptor subunit beta): Oligoarticular juvenile idiopathic arthritis (ORPHA:85410, frequent); immunodeficiency 63 with lymphoproliferation and autoimmunity (OMIM:618495)
- IL2RG (interleukin 2 receptor subunit gamma): Omenn syndrome (ORPHA:39041, occasional)
- IL6 (interleukin 6): Systemic-onset juvenile idiopathic arthritis (ORPHA:85414, very frequent); type 1 diabetes mellitus 1 (OMIM:222100)
- IL7R (interleukin 7 receptor): Omenn syndrome (ORPHA:39041, occasional)
- IRF5 (interferon regulatory factor 5): Limited cutaneous systemic sclerosis (ORPHA:220402, very frequent); Primary biliary cholangitis (ORPHA:186, frequent); Diffuse cutaneous systemic sclerosis (ORPHA:220393, very frequent)
- ITCH (itchy E3 ubiquitin protein ligase): syndromic multisystem autoimmune disease due to ITCH deficiency (OMIM:613385, 7/11); Syndromic multisystem autoimmune disease due to Itch deficiency (ORPHA:228426, frequent)
- ITK (IL2 inducible T cell kinase): lymphoproliferative syndrome 1 (OMIM:613011)
- JMJD1C (jumonji domain containing 1C): 22q11.2 deletion syndrome (ORPHA:567, occasional)
- KIAA0319L (KIAA0319 like): Limited cutaneous systemic sclerosis (ORPHA:220402, very frequent)
- LACC1 (laccase domain multifunctional purine nucleosidase 1): Systemic-onset juvenile idiopathic arthritis (ORPHA:85414, very frequent)
- LCK (LCK proto-oncogene, Src family tyrosine kinase): severe combined immunodeficiency due to LCK deficiency (OMIM:615758, 1/1)
- LEMD3 (LEM domain containing 3): Isolated osteopoikilosis (ORPHA:166119, very rare)
- LMNB2 (lamin B2): Acquired partial lipodystrophy (ORPHA:79087, frequent)
- LSM11 (LSM11, U7 small nuclear RNA associated): Aicardi-Goutières syndrome (ORPHA:51, frequent)
- MC2R (melanocortin 2 receptor): Familial glucocorticoid deficiency (ORPHA:361)
- MIF (macrophage migration inhibitory factor): Systemic-onset juvenile idiopathic arthritis (ORPHA:85414, very frequent)
- MMEL1 (membrane metalloendopeptidase like 1): Primary biliary cholangitis (ORPHA:186, frequent)
- MRAP (melanocortin 2 receptor accessory protein): Familial glucocorticoid deficiency (ORPHA:361)
- MST1 (macrophage stimulating 1): Primary sclerosing cholangitis (ORPHA:171, very frequent)
- MTHFD1 (methylenetetrahydrofolate dehydrogenase, cyclohydrolase and formyltetrahydrofolate synthetase 1): combined immunodeficiency and megaloblastic anemia with or without hyperhomocysteinemia (OMIM:617780, very rare)
- NFKBIA (NFKB inhibitor alpha): Hypohidrotic ectodermal dysplasia with immunodeficiency (ORPHA:98813, occasional)
- NHEJ1 (non-homologous end joining factor 1): Cernunnos-XLF deficiency (ORPHA:169079, occasional)
- NNT (nicotinamide nucleotide transhydrogenase): Familial glucocorticoid deficiency (ORPHA:361)
- NR1H4 (nuclear receptor subfamily 1 group H member 4): Intrahepatic cholestasis of pregnancy (ORPHA:69665)
- NRAS (NRAS proto-oncogene, GTPase): autoimmune lymphoproliferative syndrome type 4 (OMIM:614470)
- NUDCD3 (NudC domain containing 3): Omenn syndrome (ORPHA:39041, occasional)
- PAX4 (paired box 4): diabetic ketoacidosis (OMIM:612227)
- PGM3 (phosphoglucomutase 3): PGM3-CDG (ORPHA:443811, very frequent)
- PI4KA (phosphatidylinositol 4-kinase alpha): Combined immunodeficiency-multiple intestinal atresia (ORPHA:436252, very rare)
- PIK3CD (phosphatidylinositol-4,5-bisphosphate 3-kinase catalytic subunit delta): Activated PI3K-delta syndrome 1 (ORPHA:693661, frequent)
- PIK3R1 (phosphoinositide-3-kinase regulatory subunit 1): Activated PI3K-delta syndrome 2 (ORPHA:693681, occasional); immunodeficiency 36 with lymphoproliferation (OMIM:616005, very rare)
- PNP (purine nucleoside phosphorylase): Purine nucleoside phosphorylase deficiency (ORPHA:760, frequent)
- POU2AF1 (POU class 2 homeobox associating factor 1): Primary biliary cholangitis (ORPHA:186, frequent)
- PRG4 (proteoglycan 4): Camptodactyly-arthropathy-coxa-vara-pericarditis syndrome (ORPHA:2848)
- PRKCD (protein kinase C delta): autoimmune lymphoproliferative syndrome, type III caused by mutation in PRKCD (OMIM:615559)
- PRTN3 (proteinase 3): Granulomatosis with polyangiitis (ORPHA:900, very frequent)
- PSMB10 (proteasome 20S subunit beta 10): Omenn syndrome (ORPHA:39041, occasional)
- PTPN2 (protein tyrosine phosphatase non-receptor type 2): Oligoarticular juvenile idiopathic arthritis (ORPHA:85410, frequent)
- PTPN22 (protein tyrosine phosphatase non-receptor type 22): Oligoarticular juvenile idiopathic arthritis (ORPHA:85410, frequent); Granulomatosis with polyangiitis (ORPHA:900, very frequent)
- RAG1 (recombination activating 1): T-B-NK+  severe combined immunodeficiency due to complete RAG1/2 deficiency (ORPHA:331206, occasional); Omenn syndrome (ORPHA:39041, occasional); Atypical/leaky severe combined immunodeficiency due to partial RAG defect (ORPHA:231154, occasional)
- RAG2 (recombination activating 2): T-B-NK+  severe combined immunodeficiency due to complete RAG1/2 deficiency (ORPHA:331206, occasional); Omenn syndrome (ORPHA:39041, occasional)
- RFX5 (regulatory factor X5): Immunodeficiency by defective expression of MHC class II (ORPHA:572, occasional)
- RFXANK (regulatory factor X associated ankyrin containing protein): Immunodeficiency by defective expression of MHC class II (ORPHA:572, occasional)
- RFXAP (regulatory factor X associated protein): Immunodeficiency by defective expression of MHC class II (ORPHA:572, occasional)
- RMRP (RNA component of mitochondrial RNA processing endoribonuclease): Omenn syndrome (ORPHA:39041, occasional)
- RNASEH2A (ribonuclease H2 subunit A): Aicardi-Goutières syndrome (ORPHA:51, frequent)
- RNASEH2B (ribonuclease H2 subunit B): Aicardi-Goutières syndrome (ORPHA:51, frequent)
- RNASEH2C (ribonuclease H2 subunit C): Aicardi-Goutières syndrome (ORPHA:51, frequent)
- RNU7-1 (RNA, U7 small nuclear 1): Aicardi-Goutières syndrome (ORPHA:51, frequent)
- RREB1 (ras responsive element binding protein 1): 22q11.2 deletion syndrome (ORPHA:567, occasional)
- SAMHD1 (SAM and HD domain containing deoxynucleoside triphosphate triphosphohydrolase 1): Aicardi-Goutières syndrome (ORPHA:51, frequent)
- SEC24C (SEC24 homolog C, COPII component): 22q11.2 deletion syndrome (ORPHA:567, occasional)
- SEMA4D (semaphorin 4D): Primary sclerosing cholangitis (ORPHA:171, very frequent)
- SERPING1 (serpin family G member 1): hereditary angioedema with C1Inh deficiency (OMIM:106100)
- SMARCAL1 (SNF2 related chromatin remodeling annealing helicase 1): Schimke immuno-osseous dysplasia (ORPHA:1830, very rare)
- SPIB (Spi-B transcription factor): Primary biliary cholangitis (ORPHA:186, frequent)
- STAR (steroidogenic acute regulatory protein): Familial glucocorticoid deficiency (ORPHA:361)
- STAT3 (signal transducer and activator of transcription 3): STAT3-related early-onset multisystem autoimmune disease (OMIM:615952)
- STAT4 (signal transducer and activator of transcription 4): Oligoarticular juvenile idiopathic arthritis (ORPHA:85410, frequent)
- STOX1 (storkhead box 1): Preeclampsia (ORPHA:275555, very rare)
- TBK1 (TANK binding kinase 1): autoinflammation with arthritis and vasculitis (OMIM:620880, 4/4)
- TBX1 (T-box transcription factor 1): 22q11.2 deletion syndrome (ORPHA:567, occasional)
- TCF4 (transcription factor 4): Primary sclerosing cholangitis (ORPHA:171, very frequent)
- TNFRSF13B (TNF receptor superfamily member 13B): immunodeficiency, common variable, 2 (OMIM:240500); Immunoglobulin A Deficiency 2 (OMIM:609529)
- TNFRSF13C (TNF receptor superfamily member 13C): immunodeficiency, common variable, 2 (OMIM:240500)
- TNFSF15 (TNF superfamily member 15): Primary biliary cholangitis (ORPHA:186, frequent)
- TNPO3 (transportin 3): Primary biliary cholangitis (ORPHA:186, frequent)
- TPP2 (tripeptidyl peptidase 2): Autoimmune hemolytic anemia-autoimmune thrombocytopenia-primary immunodeficiency syndrome due to TPP2 deficiency (ORPHA:444463, frequent)
- TRAC (T cell receptor alpha constant): TCR-alpha-beta-positive T-cell deficiency (OMIM:615387, 2/2)
- TRAPPC2 (trafficking protein particle complex subunit 2): Spondyloepiphyseal dysplasia tarda (ORPHA:93284)
- TREX1 (three prime repair exonuclease 1): Aicardi-Goutières syndrome (ORPHA:51, frequent)
- TTC7A (tetratricopeptide repeat domain 7A): gastrointestinal defects and immunodeficiency syndrome 1 (OMIM:243150, occasional); Combined immunodeficiency-multiple intestinal atresia (ORPHA:436252, very rare)
- TXNRD2 (thioredoxin reductase 2): Familial glucocorticoid deficiency (ORPHA:361)
- UFD1 (ubiquitin recognition factor in ER associated degradation 1): 22q11.2 deletion syndrome (ORPHA:567, occasional)
- WAS (WASP actin nucleation promoting factor): Wiskott-Aldrich syndrome (ORPHA:906, frequent)
- ZAP70 (zeta chain of T cell receptor associated protein kinase 70): autoimmune disease, multisystem, infantile-onset, 2 (OMIM:617006)

Genes in whose patients this phenotype was looked for and not seen (3):
- NHEJ1 : Cernunnos-XLF deficiency (OMIM:611291, 0/3)
- SMAD2 (SMAD family member 2): Loeys-Dietz syndrome 6 (OMIM:619656, 0/4)
- SPATA22 (spermatogenesis associated 22): Primary Ovarian Insufficiency 25 (OMIM:621002, 0/2)

Further genes annotated to more specific terms (168):
APPL1 SEC23B PLD4 SEMA6B TLR8 CSF2RA PTCRA STX16 TERT SLC7A7 EIF2AK4 SLC22A4 TSHR PIK3CG SOX17 PLCG2 RNU6ATAC TRAF3 RHAG RIPK1 NFKBIL1 JAK2 PRF1 TET2 C4B
KMT2D LBR LAT DEF6 PAN2 CCN6 BACH2 FCGR3B FEM1B SBDS MECP2 SOCS1 KCNJ11 PLAGL1 NLRP1 CYBC1 MPL COPZ1 SERPINA1 NARS2 SASH3 LRBA STAT5B IRAK1 GNAS
CFTR SLC12A3 C8A CDK4 PXK LYN PDX1 POLG STING1 RHCE C2 TLR7 ARPC1B ITGAM GFI1 PTEN RHD IKZF2 IL10 HYMAI CTNNBL1 TCIRG1 ARPC5 COL4A5 FBN1
MYT1L CD81 SMPD1 CMPK2 TBX2 MS4A1 DGKE BANK1 PEPD GALC CARD10 C3 TNFAIP3 PLEC COL4A6 STK4 ZFP57 UBE2L3 NFKB2 ABCC8 DRG1 FOXD3 SAT1 CD274 EMD
INS CD244 SCN4A STIM1 MMP2 TOP2B C4A ETS1 C1S DNASE1 ADA2 FADD CALR NBN FCGR2C NEUROD1 IFNG IFNGR1 OAS2 TNFSF4 CSF2RB CLPB C1QB IL18BP C1QC
GCK ELANE CDKN1B POMP SRP19 CD3G MAGT1 TERC PSMG2 STAT1 ITPR3 TSHB GRIN2A THRB FLNA KLF11 DOCK11 BLK NFKB1 CBLIF FCGR2A DDX41 PDCD1 IGHG1 CLCNKB
CEL TRHR CTNNB1 FCGR2B SPP1 COPA TNIP1 RFC4 HNF4A ARHGEF1 JAZF1 KDM6A RASGRP1 LCP2 PLCG1 MASP2 CBLB UBA1

Identifier: HP:0002960
Synonyms: Autoimmune condition; Autoimmune disease; Autoimmune disorder
Parent terms: is a Abnormality of immune system physiology
Child terms with annotated genes: Hashimoto thyroiditis (20); Systemic lupus erythematosus (35); Autoimmune hypoparathyroidism (1); Autoimmune antibody positivity (165); Autoimmune cytopenia (71)
